# SCNM1

Organism: Homo sapiens
Source: miEAA, miRTarBase mature

microRNAs (46):
hsa-miR-4728-5p, hsa-miR-6808-5p, hsa-miR-940, hsa-miR-4768-3p, hsa-miR-665, hsa-miR-6883-5p, hsa-miR-6089, hsa-miR-450a-1-3p, hsa-miR-654-5p, hsa-miR-6788-5p, hsa-miR-6893-5p, hsa-miR-541-3p, hsa-miR-3689a-3p, hsa-miR-4484, hsa-miR-1228-5p, hsa-miR-510-5p, hsa-miR-6779-5p, hsa-miR-1827, hsa-miR-887-5p, hsa-miR-1273h-5p, hsa-miR-6780a-5p, hsa-miR-6134, hsa-miR-6888-5p, hsa-miR-3929, hsa-miR-4695-5p,
hsa-miR-4433a-3p, hsa-miR-6785-5p, hsa-miR-149-3p, hsa-miR-4683, hsa-miR-30c-1-3p, hsa-miR-30b-3p, hsa-miR-3913-5p, hsa-miR-485-5p, hsa-miR-3664-3p, hsa-miR-7106-5p, hsa-miR-30c-2-3p, hsa-miR-3689b-3p, hsa-miR-6799-5p, hsa-miR-4478, hsa-miR-6884-5p, hsa-miR-6513-5p, hsa-miR-7160-5p, hsa-miR-3122, hsa-miR-3689c, hsa-miR-4722-5p, hsa-miR-4649-3p
